acute monocytic leukemia
Xenopus tropicalis, Alliance of Genome Resources disease annotations

A monocytic leukemia where the majority of monocytic cells are promonocytes.

Identifier: DOID:8864
Synonyms: acute monoblastic leukemia; acute monoblastic leukemia and acute monocytic leukemia; acute monoblastic leukemias; acute monocytic leukaemia; acute monocytic leukaemia without mention of remission; acute monocytic leukemia, FAB M5
Parent terms: is a monocytic leukemia; is a acute myeloid leukemia
Evidence codes: IEA electronic annotation

Associated genes (1):
- mllt10 (MLLT10, histone lysine methyltransferase DOT1L cofactor): implicated via orthology, IEA based on MLLT10 (Hsa)
